# protein catabolic process

Organism: Dictyostelium discoideum
Source: Gene Ontology annotations
Aspect: biological process
Evidence codes: IBA biological aspect of ancestor; IDA direct assay; IEA electronic annotation; ISS sequence or structural similarity

The chemical reactions and pathways resulting in the breakdown of a protein by the destruction of the native, active configuration, with or without the hydrolysis of peptide bonds.

Genes annotated directly (5):
- pscA (hypothetical protein): involved in, IDA PMID:12843630
- psmE3 (proteasome activator 28 subunit): involved in, IDA PMID:19411624
- psmE4 (proteasome activator complex subunit 4): acts upstream of or within, ISS
- V4-7 (peptidase S8 and S53 domain-containing protein): involved in, IDA PMID:28546289
- DDB_G0269282 (hypothetical protein): involved in, IEA; IBA

Genes annotated directly: involved in, IEA (17):
DDB_G0277307, DDB_G0278063, psmA1, psmA2, psmA3, psmA4, psmA5, psmA6, psmA7, psmB1, psmB2, psmB3, psmB4-1, psmB4-2, psmB5, psmB6, psmB7

Genes annotated directly: involved in, IBA (30):
DDB_G0288593 ctsZ DDB_G0291191 DDB_G0282991 DDB_G0281077 DDB_G0286055 pitrm1 ctsB DDB_G0276111 uch1 DDB_G0288563 cprB DDB_G0274385 DDB_G0292462 cprG DDB_G0287851 DDB_G0278401 DDB_G0284149 DDB_G0280187 DDB_G0288221 cprA cprD DDB_G0281079 DDB_G0272742 gmsA
cprE cprC DDB_G0285581 DDB_G0272298 cprF

Further genes annotated to more specific terms (238):
adrm1-1, adrm1-2, alxA, amfr, anapc1, anapc10, anapc11, anapc2, anapc3, anapc4, anapc5, anapc6, anapc8, armc8, ascc2, ascc3, ate1, atg12, atg5, atg9, cdc20, cdc26, cdh1, cln5, cnrK,
cnxA, crtA, CSN3, culA, culB, culC, culD, culE, DDB_G0267492, DDB_G0268168, DDB_G0268536, DDB_G0268746, DDB_G0268754, DDB_G0268872, DDB_G0269022, DDB_G0269430, DDB_G0269432, DDB_G0269884, DDB_G0270130, DDB_G0270192, DDB_G0270358, DDB_G0270416, DDB_G0270552, DDB_G0270568, DDB_G0271348,
DDB_G0271726, DDB_G0271798, DDB_G0271956, DDB_G0272202, DDB_G0272214, DDB_G0272911, DDB_G0272933, DDB_G0272975, DDB_G0272983, DDB_G0274207, DDB_G0274795, DDB_G0274827, DDB_G0274829, DDB_G0274961, DDB_G0275005, DDB_G0275145, DDB_G0275171, DDB_G0275415, DDB_G0275557, DDB_G0275851, DDB_G0275917, DDB_G0276047, DDB_G0276445, DDB_G0276529, DDB_G0276793,
DDB_G0277047, DDB_G0277051, DDB_G0277053, DDB_G0277573, DDB_G0277577, DDB_G0277787, DDB_G0278441, DDB_G0278501, DDB_G0278671, DDB_G0278979, DDB_G0278981, DDB_G0279003, DDB_G0279263, DDB_G0279265, DDB_G0279421, DDB_G0279425, DDB_G0280089, DDB_G0280091, DDB_G0280347, DDB_G0280423, DDB_G0280895, DDB_G0281369, DDB_G0281595, DDB_G0281679, DDB_G0282185,
DDB_G0282215, DDB_G0282241, DDB_G0282441, DDB_G0282463, DDB_G0282479, DDB_G0282845, DDB_G0283017, DDB_G0283425, DDB_G0283475, DDB_G0283893, DDB_G0283939, DDB_G0283971, DDB_G0283983, DDB_G0284201, DDB_G0284325, DDB_G0284381, DDB_G0284391, DDB_G0284393, DDB_G0284395, DDB_G0284889, DDB_G0284969, DDB_G0285063, DDB_G0285177, DDB_G0285333, DDB_G0285705,
DDB_G0285763, DDB_G0285987, DDB_G0286289, DDB_G0286315, DDB_G0286511, DDB_G0287201, DDB_G0287221, DDB_G0287415, DDB_G0287543, DDB_G0287799, DDB_G0287847, DDB_G0287859, DDB_G0288007, DDB_G0288093, DDB_G0288313, DDB_G0288345, DDB_G0288453, DDB_G0288473, DDB_G0288683, DDB_G0289043, DDB_G0289335, DDB_G0289583, DDB_G0290547, DDB_G0290985, DDB_G0291003,
DDB_G0291011, DDB_G0291259, DDB_G0291612, DDB_G0292046, DDB_G0292128, DDB_G0292302, DDB_G0292428, DDB_G0292642, DDB_G0292780, DDB_G0292918, DDB_G0293388, DDB_G0293498, DDB_G0294380, ddi1, derl1, derl2, ercc8, fbxA, fpaA, fpaB-1, fpaB-2, grp94, maea, mip1-1, mip1-2,
nedd8, nedd8l1, nedd8l2, nosA, npl4, psmC1, psmC2, psmC3, psmC4, psmC5, psmC6, psmD1, psmD11, psmD13, psmD14, psmD2, psmD3, psmD4, psmD6, psmD7, psmD8-1, psmD8-2, psmF1, rad6, rbrA,
rbx1, rcbA, repE, rnf10, rnf160, sonA, tipD, tom1, uae1, ubcB, ube2c, ube2s, ube2w, ube3a, ubqA, ubqB, ubqC, ubqD, ubqF, ubqG, ubqH, ubqI, ubqJ, ubqN, ubqO,
uch2, ufd1, usp12, usp14, usp7, vps22, vps25, vps28, vps36, vps37, vps4, wdr23, yod1

Identifier: GO:0030163
Synonyms: cellular protein breakdown; cellular protein catabolic process; cellular protein catabolism; cellular protein degradation; protein breakdown; protein catabolism
Parent terms: is a macromolecule catabolic process; is a protein metabolic process
Child terms with annotated genes: protein quality control for misfolded or incompletely synthesized proteins (9); glycoprotein catabolic process (5); proteasomal protein catabolic process (160); modification-dependent protein catabolic process (213)
